# abnormal cementum mineralization

Organism: Mus musculus
Source: Mouse Genome Informatics, Mammalian Phenotype annotations of single-gene genotypes

anomaly in the process by which calcium salts, mainly carbonated hydroxyapatite, are deposited into the initial acellular cementum

Genes whose perturbation gives this phenotype (3):
- Dmp1 (dentin matrix protein 1): Dmp1<tm1Mis>/Dmp1<tm1Mis> PMID:18573980
- Alpl (alkaline phosphatase, liver/bone/kidney): Alpl<tm2.1Jlm>/Alpl<+> PMID:25716980
- Ibsp (integrin binding sialoprotein): Ibsp<tm1Jeau>/Ibsp<tm1Jeau> PMID:23183644

Identifier: MP:0030452
Synonyms: abnormal cementum calcification; cementum mineralization defects
Parent terms: is a abnormal tooth mineralization; is a abnormal cementum development
